Organism: Caenorhabditis elegans
Source: Gene Ontology annotations
Aspect: molecular function
Evidence codes: IBA biological aspect of ancestor; IEA electronic annotation; IMP mutant phenotype

Genes annotated directly (4):
- F23F1.5 (Snurportin-1): enables, IEA
- ima-1 (Importin subunit alpha-1): enables, IMP PMID:11311162; IEA; IBA
- ima-3 (Importin subunit alpha-3): enables, IMP PMID:11311162; IEA; IBA
- ima-2 (Importin subunit alpha-2): enables, IMP PMID:11311162; IEA; IBA

Genes annotated directly: enables, IBA (7):
F42A6.6, F53B2.5, imb-1, imb-2, imb-3, ran-4, tsr-1

GO term: nuclear import signal receptor activity
Combining with a nuclear import signal (NIS) on a cargo to be transported, to mediate transport of the cargo through the nuclear pore, from the cytoplasm to the nuclear lumen. The cargo can be either a RNA or a protein.
Identifier: GO:0061608
Parent terms: is a nucleocytoplasmic carrier activity
